# protein-containing complex disassembly

Organism: Sus scrofa
Source: Gene Ontology annotations
Aspect: biological process
Evidence codes: IEA electronic annotation

The disaggregation of a protein-containing macromolecular complex into its constituent components.

Genes annotated directly (1):
- SMAD7 (SMAD family member 7): involved in, IEA

Further genes annotated to more specific terms (93):
SNX14, CHMP1A, FIRRM, DSTN, ATAD2, KIF2C, FAF2, MTRF1L, KIF18B, GSN, CHMP6, DYRK3, TECPR1, VPS16, TWF2, A0A4X1VC33, ATAD2B, BECN1, HSPA8, UBQLN1, ZFAND1, NSF, VIL1, RUBCNL, HEMK1,
KIF5B, H2AC25, TNP1, MICAL2, MICAL3, CHMP2A, ABCE1, NAPB, TCIRG1, NCKAP5, VPS4B, PIK3C3, GSPT1, SSRP1, MRPL58, CHMP4A, VAMP8, TRAF2, MPO, NCKAP5L, CHMP5, DNAJC17, STMN2, ATP2A2, ETF1,
CHMP2B, STX17, GRWD1, TFIP11, GABARAPL2, STMND1, TRIM21, VPS4A, LAMP2, KIF18A, MICAL1, MAP1LC3C, PYM1, RPL23, MRRF, STMN1, GSPT2, KIF19, SNAP29, MTRF1, DNAJC6, KIF2B, PIF1, KIF24, MTRFR,
VCP, A0A287BRC5, CFL1, CCSAP, SH3GL1, NAPA, STMN4, SUPT16H, MYC, GAK, AFG2B, ATP6V0A2, CFL2, FIGNL1, UVRAG, PIK3R4, ATG14, STMN3

Identifier: GO:0032984
Synonyms: protein complex disassembly
Parent terms: is a cellular component disassembly; is a protein-containing complex organization
Child terms with annotated genes: protein-DNA-RNA complex disassembly (1); translational termination (10); protein-DNA complex disassembly (12); protein-RNA complex disassembly (8); SNARE complex disassembly (3); protein depolymerization (25); vesicle uncoating (5); autophagosome maturation (28); exon-exon junction complex disassembly (1); beta-catenin destruction complex disassembly (1); ESCRT complex disassembly (1); TORC2 complex disassembly (1)
